Disassembly of the destruction complex and recruitment of AXIN to the membrane
Homo sapiens, miEAA, miRPathDB Reactome mature

microRNAs (18):
hsa-miR-103a-3p hsa-miR-107 hsa-miR-1297 hsa-miR-148a-3p hsa-miR-1910-5p hsa-miR-26a-5p hsa-miR-29b-3p hsa-miR-29c-3p hsa-miR-3138 hsa-miR-34a-3p hsa-miR-34c-3p hsa-miR-3977 hsa-miR-410-3p hsa-miR-4465 hsa-miR-5010-3p hsa-miR-6505-5p hsa-miR-6750-5p hsa-miR-6822-5p
